Organism: Xenopus tropicalis
Source: Alliance of Genome Resources disease annotations
Evidence codes: IEA electronic annotation

Associated genes (1):
- yrdc (yrdC N6-threonylcarbamoyltransferase domain containing): implicated via orthology, IEA based on YRDC (Hsa)

Disease: Galloway-Mowat syndrome 10
A Galloway-Mowat syndrome characterized by onset of symptoms soon after birth that has material basis in homozygous or compound heterozygous mutation in the YRDC gene on chromosome 1p34.
Identifier: DOID:0061293
Synonyms: GAMOS10; YRDC-RELATED CONDITION
Parent terms: is a autosomal recessive disease; is a Galloway-Mowat syndrome
